GO term: ubiquitin protein ligase binding
Species: Nakaseomyces glabratus CBS 138
Database: Gene Ontology annotations
Description: Binding to a ubiquitin protein ligase enzyme, any of the E3 proteins.
Identifier: GO:0031625
Synonyms: ubiquitin ligase binding
Parent terms: is a ubiquitin-like protein ligase binding
Aspect: molecular function
Evidence codes: IEA electronic annotation

Genes annotated directly: enables, IEA (4):
CDC53 CAGL0M04235g CAGL0K01199g CAGL0F08635g
